Organism: Macaca mulatta
Source: Gene Ontology annotations
Aspect: molecular function
Further genes annotated only to more specific terms: 1075
Evidence codes: IBA biological aspect of ancestor; IEA electronic annotation; ISS sequence or structural similarity

Genes annotated directly (1):
- PLA2R1: enables, ISS

Genes annotated directly: enables, IEA; IBA (5):
CD200R1, GFRA1, GFRA3, GRIN1, SLAMF1

Genes annotated directly: enables, IEA (115):
- A0A5F8AF03
- AMFR
- ANTXR1 (ANTXR cell adhesion molecule 1)
- ANTXR2 (ANTXR cell adhesion molecule 2)
- ATP6AP2 (ATPase H+ transporting accessory protein 2)
- ATRN (attractin)
- AVPR2
- CD226 (CD226 molecule)
- CD300A (CD300a molecule)
- CD36 (CD36 molecule)
- CD38 (CD38 molecule)
- CD40 (CD40 molecule)
- CD44 (CD44 molecule)
- CD7 (CD7 molecule)
- CDC20 (cell division cycle 20)
- CHRM3
- CSF2RB
- EDA2R
- EDAR
- EPHB2
- ERBB3
- FPR2
- FSHR
- FZD4
- GFRA2
- GFRA4
- GHR
- GHSR
- GRIA1
- GRIA2
- GRIA3
- GRIA4
- GRID1
- GRID2
- GRIK1
- GRIK2
- GRIK3
- GRIK4
- GRIK5
- GRIN2A
- GRIN2B
- GRIN2C
- GRIN2D
- GRIN3A
- GRIN3B
- ICOS (inducible T cell costimulator)
- IFNAR2
- IGSF8 (immunoglobulin superfamily member 8)
- IL10RB
- IL12RB1
- IL13RA1
- IL13RA2
- IL2RB
- IL2RG
- IL4R
- IL5RA
- IL6R
- IL6ST (interleukin 6 cytokine family signal transducer)
- IL7R
- IL9R
- JMJD6 (jumonji domain containing 6, arginine demethylase and lysine hydroxylase)
- LEPR
- LOC106993363
- LOC106995742 (cytokine receptor-like factor 2)
- LOC106996371 (anthrax toxin receptor-like)
- LOC106998741
- LOC114678780 (annexin-2 receptor-like)
- LOC114678781 (annexin-2 receptor-like)
- LOC709248
- LOC713323
- LOC715653
- LOC717598
- LYVE1
- MLNR
- MPL
- NECTIN1 (nectin cell adhesion molecule 1)
- NLRP6 (NLR family pyrin domain containing 6)
- NOTCH1
- NOTCH2
- NOTCH3
- NOTCH4
- OGFR
- OGFRL1
- OR51A4
- OR51B5
- OR51E2
- OR51G2
- OR51M1
- OR51S1
- OSMR
- P2RX7
- PDCD1 (programmed cell death 1)
- PEAR1
- PLXNB2 (plexin B2)
- PPARA
- PRNP (prion protein)
- PROCR
- PRTG (protogenin)
- ROBO4
- ROR1
- SELP (selectin P)
- SEMA4D (semaphorin 4D)
- SQSTM1 (sequestosome 1)
- STRA6
- TEK
- TGFBR2
- THBD (thrombomodulin)
- TIGIT (T cell immunoreceptor with Ig and ITIM domains)
- TLR4
- TNFRSF13C
- TNFRSF17
- TNFRSF19
- TNFRSF1A
- TREM2
- TSHR

Genes annotated directly: enables, IBA; IEA (20):
GFRAL, LRRC19, TNFRSF13B, BTLA, RTN4RL2, ITGA5, AMOT, PVRIG, TNFRSF9, IZUMO1R, TREML2, KLRK1, RTN4RL1, ADIPOR1, SIGMAR1, AGER, SUCNR1, CD244, CD93, CD200R1L

Genes annotated directly: enables, IBA (65):
- ADIPOR2
- CD180 (CD180 molecule)
- CD2 (CD2 molecule)
- CD84 (CD84 molecule)
- CHAD (chondroadherin)
- CKAP4 (cytoskeleton associated protein 4)
- CPN2 (carboxypeptidase N subunit 2)
- DCBLD1 (discoidin, CUB and LCCL domain containing 1)
- DCBLD2 (discoidin, CUB and LCCL domain containing 2)
- EDIL3 (EGF like repeats and discoidin domains 3)
- ELFN1 (extracellular leucine rich repeat and fibronectin type III domain containing 1)
- ELFN2 (extracellular leucine rich repeat and fibronectin type III domain containing 2)
- F7HDN1
- FOLR1
- FOLR2
- GP1BA (glycoprotein Ib platelet subunit alpha)
- IGFALS (insulin like growth factor binding protein acid labile subunit)
- ITGA1 (integrin subunit alpha 1)
- ITGA10 (integrin subunit alpha 10)
- ITGA11 (integrin subunit alpha 11)
- ITGA2 (integrin subunit alpha 2)
- ITGA2B (integrin subunit alpha 2b)
- ITGA3 (integrin subunit alpha 3)
- ITGA4 (integrin subunit alpha 4)
- ITGA6 (integrin subunit alpha 6)
- ITGA7 (integrin subunit alpha 7)
- ITGA8 (integrin subunit alpha 8)
- ITGA9 (integrin subunit alpha 9)
- ITGAD (integrin subunit alpha D)
- ITGAL (integrin subunit alpha L)
- ITGAM (integrin subunit alpha M)
- ITGAV (integrin subunit alpha V)
- KLRB1
- LINGO1 (leucine rich repeat and Ig domain containing 1)
- LINGO2 (leucine rich repeat and Ig domain containing 2)
- LINGO4 (leucine rich repeat and Ig domain containing 4)
- LOC100424026
- LRIG2 (leucine rich repeats and immunoglobulin like domains 2)
- LRRC15 (leucine rich repeat containing 15)
- LRRC17 (leucine rich repeat containing 17)
- LRRC3B (leucine rich repeat containing 3B)
- LRRC3C (leucine rich repeat containing 3C)
- LRRN1 (leucine rich repeat neuronal 1)
- LRRTM1 (leucine rich repeat transmembrane neuronal 1)
- LRRTM2 (leucine rich repeat transmembrane neuronal 2)
- LRRTM3 (leucine rich repeat transmembrane neuronal 3)
- NCR2
- NLGN3 (neuroligin 3)
- NYX (nyctalopin)
- OXGR1
- PAQR5
- PAQR6
- PAQR9
- RTBDN (retbindin)
- SLAMF6 (SLAM family member 6)
- SLAMF7 (SLAM family member 7)
- SLAMF8 (SLAM family member 8)
- SLAMF9 (SLAM family member 9)
- TLR1
- TLR10
- TLR2
- TLR3
- TLR5
- TLR6
- TRIL (TLR4 interactor with leucine rich repeats)

GO term: signaling receptor activity
Receiving a signal and transmitting it in the cell to initiate a change in cell activity. A signal is a physical entity or change in state that is used to transfer information in order to trigger a response.
Identifier: GO:0038023
Synonyms: receptor activity involved in signal transduction; signalling receptor activity
Parent terms: is a molecular transducer activity
Child terms with annotated genes: peptide receptor activity (119); nuclear receptor activity (58); transmembrane signaling receptor activity (1038); cell adhesion receptor activity (8); neurotrophin receptor activity (3); photoreceptor activity (9); coreceptor activity (50); protein-hormone receptor activity (22); urokinase plasminogen activator receptor activity (1); neurotransmitter receptor activity (95); pattern recognition receptor activity (62); corticotropin-releasing hormone receptor activity (2); 4-hydroxybutyrate receptor activity (1); thrombospondin receptor activity (4); immune receptor activity (155)
